developmental growth
Macaca mulatta, Gene Ontology annotations

The increase in size or mass of an entire organism, a part of an organism or a cell, where the increase in size or mass has the specific outcome of the progression of the organism over time from one condition to another.

Identifier: GO:0048589
Parent terms: is a growth; part of developmental process
Child terms with annotated genes: preantral ovarian follicle growth (1); antral ovarian follicle growth (4); ovarian cumulus expansion (2); blastocyst growth (2); multicellular organism growth (8); organ growth (23); tissue regeneration (29); developmental cell growth (39); skeletal muscle tissue growth (4); synaptic assembly at neuromuscular junction (3); cardiac muscle tissue growth (5); developmental growth involved in morphogenesis (46); spongiotrophoblast layer developmental growth (1)
Aspect: biological process
Evidence codes: IEA electronic annotation

Genes annotated directly: involved in, IEA (7):
- DMBX1 (diencephalon/mesencephalon homeobox 1)
- STRA6 (signaling receptor and transporter of retinol STRA6)
- KDF1 (keratinocyte differentiation factor 1)
- NIPBL (NIPBL cohesin loading factor)
- LOC694289
- BIN3 (bridging integrator 3)
- A0A1D5QH92

Further genes annotated to more specific terms (107):
- AKIRIN1 (akirin 1)
- ANXA1 (annexin A1)
- APOA5 (apolipoprotein A5)
- APOD (apolipoprotein D)
- ASCL3 (achaete-scute family bHLH transcription factor 3)
- ATF2 (activating transcription factor 2)
- BDNF (brain derived neurotrophic factor)
- BLOC1S6 (biogenesis of lysosomal organelles complex 1 subunit 6)
- BMP10 (bone morphogenetic protein 10)
- BMPR1B (bone morphogenetic protein receptor type 1B)
- C9orf72 (C9orf72-SMCR8 complex subunit)
- CCN3 (cellular communication network factor 3)
- CD81 (CD81 molecule)
- CD9 (CD9 molecule)
- CDKN1A (cyclin dependent kinase inhibitor 1A)
- CER1 (cerberus 1, DAN family BMP antagonist)
- CFLAR (CASP8 and FADD like apoptosis regulator)
- CHRNA1 (cholinergic receptor nicotinic alpha 1 subunit)
- CHRND (cholinergic receptor nicotinic delta subunit)
- CLDN18 (claudin 18)
- COBL (cordon-bleu WH2 repeat protein)
- CTNNB1 (catenin beta 1)
- CYFIP1 (cytoplasmic FMR1 interacting protein 1)
- CYFIP2 (cytoplasmic FMR1 interacting protein 2)
- DAG1 (dystroglycan 1)
- DIPK2A (divergent protein kinase domain 2A)
- DLL1 (delta like canonical Notch ligand 1)
- EDN1 (endothelin 1)
- EDN2 (endothelin 2)
- EDN3 (endothelin 3)
- EDNRA (endothelin receptor type A)
- EFHC2 (EF-hand domain containing 2)
- EP300 (E1A binding protein p300)
- ERBB4 (erb-b2 receptor tyrosine kinase 4)
- EVC (EvC ciliary complex subunit 1)
- FGF1 (fibroblast growth factor 1)
- FGF10 (fibroblast growth factor 10)
- FGF7 (fibroblast growth factor 7)
- FLRT1 (fibronectin leucine rich transmembrane protein 1)
- FLRT3 (fibronectin leucine rich transmembrane protein 3)
- FZD9 (frizzled class receptor 9)
- GAP43 (growth associated protein 43)
- GATA4 (GATA binding protein 4)
- GHRH (growth hormone releasing hormone)
- GUCA2B (guanylate cyclase activator 2B)
- HDGFL2 (HDGF like 2)
- IER3IP1 (immediate early response 3 interacting protein 1)
- IGF1 (insulin like growth factor 1)
- IGF2 (insulin like growth factor 2)
- KIF26B (kinesin family member 26B)
- KMT2D (lysine methyltransferase 2D)
- LEP (leptin)
- LEPR (leptin receptor)
- LHX1 (LIM homeobox 1)
- LLPH (LLP homolog, long-term synaptic facilitation factor)
- LRP4 (LDL receptor related protein 4)
- MDK (midkine)
- MESP1 (mesoderm posterior bHLH transcription factor 1)
- MSTN (myostatin)
- MUSTN1 (musculoskeletal, embryonic nuclear protein 1)
- MYOD1 (myogenic differentiation 1)
- NBN (nibrin)
- NINJ1 (ninjurin 1)
- NINJ2 (ninjurin 2)
- NKD1 (NKD inhibitor of WNT signaling pathway 1)
- NOTCH1 (notch receptor 1)
- NPPC (natriuretic peptide C)
- NPR2 (natriuretic peptide receptor 2)
- NRN1 (neuritin 1)
- NRN1L (neuritin 1 like)
- NRP2 (neuropilin 2)
- OSTN (osteocrin)
- PLEC (plectin)
- PRICKLE1 (prickle planar cell polarity protein 1)
- PRKG1 (protein kinase cGMP-dependent 1)
- PSAP (prosaposin)
- PTGFRN (prostaglandin F2 receptor inhibitor)
- PTN (pleiotrophin)
- RARG (retinoic acid receptor gamma)
- RASAL2 (RAS protein activator like 2)
- S100B (S100 calcium binding protein B)
- S1PR1 (sphingosine-1-phosphate receptor 1)
- SEMA3F (semaphorin 3F)
- SEMA5A (semaphorin 5A)
- SEMA5B (semaphorin 5B)
- SH3GL2 (SH3 domain containing GRB2 like 2, endophilin A1)
- SLIT1 (slit guidance ligand 1)
- SLIT2 (slit guidance ligand 2)
- SLIT3 (slit guidance ligand 3)
- SNX32 (sorting nexin 32)
- SOX9 (SRY-box transcription factor 9)
- SSNA1 (SS nuclear autoantigen 1)
- STIMATE (STIM activating enhancer)
- TGFB2 (transforming growth factor beta 2)
- TMEM108 (transmembrane protein 108)
- TMEM182 (transmembrane protein 182)
- TNFAIP6 (TNF alpha induced protein 6)
- TNN (tenascin N)
- TSC22D4 (TSC22 domain family member 4)
- ULK1 (unc-51 like autophagy activating kinase 1)
- ULK2 (unc-51 like autophagy activating kinase 2)
- USP9X (ubiquitin specific peptidase 9 X-linked)
- VPS54 (VPS54 subunit of GARP complex)
- WASF1 (WASP family member 1)
- YAP1 (Yes1 associated transcriptional regulator)
- ZNF830 (zinc finger protein 830)
- ZPR1 (ZPR1 zinc finger)
